Disease: fructose-1,6-bisphosphatase deficiency
Species: Homo sapiens
Database: Alliance of Genome Resources disease annotations
Description: A carbohydrate metabolic disorder that has material basis in a deficiency of fructose-1,6-bisphosphatase resulting in hypoglycemia and metabolic acidosis on fasting due to insufficient fructose bisphosphatase for gluconeogenesis.
Identifier: DOID:5204
Synonyms: autosomal recessive fructose 1,6-diphosphatase deficiency; Baker-Winegrad disease; FBP1D; fructose-1,6-bisphosphatase deficiencies; fructose-1,6-diphosphatase deficiencies; fructose-1,6-diphosphatase deficiency
Parent terms: is a carbohydrate metabolic disorder; is a Fructose Metabolism, Inborn Errors
Evidence codes: IAGP association of genotype and phenotype

Associated genes (1):
- FBP1 (fructose-bisphosphatase 1): implicated, IAGP PMID:7763253; IAGP
